# ubiquitin-protein transferase regulator activity

Organism: Homo sapiens
Source: miEAA, miRPathDB GO Molecular function mature

microRNAs (5):
hsa-miR-151a-3p hsa-miR-4639-5p hsa-miR-584-3p hsa-miR-941 hsa-miR-99a-5p
